fatty acid transport (GO:0015908)
Rattus norvegicus, miEAA, GO Annotations indirect mature

microRNAs (2):
- rno-miR-138-5p
- rno-miR-34a-5p
